Organism: Homo sapiens
Source: Orphanet rare diseases and associated genes

Associated genes (2):
- HFE (homeostatic iron regulator): modifying germline mutation, PMID:23741761
- UROD (uroporphyrinogen decarboxylase): disease-causing germline mutation(s) (loss of function), PMID:23741761

Disease: Familial porphyria cutanea tarda
Identifier: ORPHA:443062
Parent terms: is a Porphyria cutanea tarda
